IL-6-type cytokine receptor ligand interactions
Rattus norvegicus, Reactome, Enrichment Map gene sets

Identifier: 10185641
Note: members projected from human orthologs

Genes (17):
Clcf1, Cntf, Cntfr, Crlf1, Ctf1, Il11, Il11ra1, Il31, Il31ra, Il6st, Jak1, Jak2, Lif, Lifr, Osm, Osmr, Tyk2
